osteoporosis-pseudoglioma syndrome
Mus musculus, Alliance of Genome Resources disease annotations

A syndrome characterized by congenital or infancy-onset blindness, very low bone mass, decreased trabecular bone volume, severe juvenile-onset osteoporosis and spontaneous fractures, pseudoglioma, microphthalmia that has material basis in homozygous or compound heterozygous mutation in the LRP5 gene on chromosome 11q13.

Identifier: DOID:0060849
Synonyms: ocular form of osteogenesis imperfecta; OPPG; OPS; osteogenesis imperfecta, ocular form; osteoporosis with pseudoglioma; pseudoglioma with bone fragility
Parent terms: is a autosomal recessive disease; is a osteogenesis imperfecta; is a syndrome
Evidence codes: IEA electronic annotation; TAS traceable author statement

Associated genes (1):
- Lrp5 (low density lipoprotein receptor-related protein 5): implicated, TAS (Lrp5<tm1Kry>) PMID:11956231; TAS (Lrp5<tm1Grw>) PMID:24225945 | implicated via orthology, IEA based on LRP5 (Hsa)
